microRNA set: GO0014909 smooth muscle cell migration
Species: Homo sapiens
Database: miEAA, miRWalk GO mature

microRNAs (13):
- hsa-let-7a-5p
- hsa-miR-1226-3p
- hsa-miR-130b-5p
- hsa-miR-183-5p
- hsa-miR-193b-3p
- hsa-miR-199a-5p
- hsa-miR-204-5p
- hsa-miR-21-5p
- hsa-miR-24-3p
- hsa-miR-30c-5p
- hsa-miR-335-5p
- hsa-miR-877-3p
- hsa-miR-98-5p
